# Sorsby's fundus dystrophy

Organism: Mus musculus
Source: Alliance of Genome Resources disease annotations
Evidence codes: IEA electronic annotation; TAS traceable author statement

A hereditary retinal dystrophy that is characterized by loss of central vision as a result of macular disease by the fourth to fifth decade and peripheral visual loss in late life, and that has material basis in autosomal dominant inheritance of heterozygous mutation in the TIMP metallopeptidase inhibitor 3 (TIMP3) gene on chromosome 22q12.

Associated genes (1):
- Timp3 (tissue inhibitor of metalloproteinase 3): implicated, TAS (Timp3<tm1Web>) PMID:12147610 | implicated via orthology, IEA based on TIMP3 (Hsa)

Identifier: DOID:0090114
Synonyms: Fundus Dystrophy, Pseudoinflammatory, of Sorsby; Macular Dystrophy, Hemorrhagic; SFD; Sorsby fundus dystrophy; TIMP3-RELATED CONDITION; TIMP3-RELATED DISORDERS
Parent terms: is a autosomal dominant disease; is a macular degeneration; is a hereditary retinal dystrophy
